Organism: Rattus norvegicus
Source: Gene Ontology annotations
Aspect: biological process
Evidence codes: IEA electronic annotation; IMP mutant phenotype; ISO sequence orthology; ISS sequence or structural similarity

Genes annotated directly (4):
- Irs1 (insulin receptor substrate 1): involved in, IMP PMID:12435589
- Gal (galanin and GMAP prepropeptide): involved in, ISO
- Npy (neuropeptide Y): involved in, ISO
- Ffar4 (free fatty acid receptor 4): involved in, ISS; IEA; ISO

GO term: negative regulation of somatostatin secretion
Any process that decreases the rate, frequency, extent of the regulated release of somatostatin from secretory granules in the D cells of the pancreas.
Identifier: GO:0090275
Parent terms: is a regulation of somatostatin secretion; is a negative regulation of peptide hormone secretion
Regulates: negatively regulates somatostatin secretion
